Organism: Homo sapiens
Source: Rat Genome Database Pathway Ontology annotations
Evidence codes: ISO sequence orthology; TAS traceable author statement

Genes annotated directly (3):
- ADIPOQ (adiponectin, C1Q and collagen domain containing): TAS PMID:16823476
- ADIPOR1 (adiponectin receptor 1): TAS PMID:16823476
- ADIPOR2 (adiponectin receptor 2): TAS PMID:16823476; ISO PMID:18755807; ISO PMID:24797033; 1 more

Pathway: adiponectin signaling pathway
Adiponectin signaling, by a hormone secreted by the adipose tissue, impacts on metabolic pathways such as glucose and lipid metabolism, possibly via activation of the AMPK pathway. Its deregulation has been linked to obesity, cardiovascular diseases, diabetes and metabolic syndrome.
Identifier: PW:0000563
Parent terms: is a peptide and protein hormone signaling pathway
